# PMC4992261 F4

Organism: Homo sapiens
Source: Enrichr library PFOCR Pathways 2023
Set type: genes read from a pathway figure of a published paper
Resource: https://pfocr.wikipathways.org/

Genes (11):
ALPL, ANGPTL2, EGR1, LEP, POSTN, PTGS2, SAA1, SAA2, SGK1, STAT3, TXNIP

Study: PMC4992261
